AT5G54930
Arabidopsis thaliana, AGRIS AtRegNet

Confirmed direct targets, PMID 25533953 (2):
BLH3, CYP98A3
